# purine nucleobase biosynthetic process

Organism: Candida albicans SC5314
Source: Gene Ontology annotations
Aspect: biological process
Evidence codes: IEA electronic annotation; ISS sequence or structural similarity

The chemical reactions and pathways resulting in the formation of purine nucleobases, one of the two classes of nitrogen-containing ring compounds found in DNA and RNA, which include adenine and guanine.

Genes annotated directly (4):
- ADE4 (amidophosphoribosyltransferase): acts upstream of or within, IEA
- ADE5,7 (bifunctional aminoimidazole ribotide synthase/glycinamide ribotide synthase): acts upstream of or within, IEA
- BAS1 (Myb-related transcription factor BAS1): acts upstream of or within, ISS PMID:15274137
- MIS11 (trifunctional formate-tetrahydrofolate ligase/methenyltetrahydrofolate cyclohydrolase/methylenetetrahydrofolate dehydrogenase): acts upstream of or within, IEA

Further genes annotated to more specific terms (6):
- AAH1 (adenine deaminase)
- ADE1 (phosphoribosylaminoimidazolesuccinocarboxamide synthase)
- ADE2 (phosphoribosylaminoimidazole carboxylase)
- ADE8 (phosphoribosylglycinamide formyltransferase)
- APT1 (adenine phosphoribosyltransferase)
- GRF10 (Grf10p)

Identifier: GO:0009113
Synonyms: purine base anabolism; purine base biosynthesis; purine base biosynthetic process; purine base formation; purine base synthesis
Parent terms: is a purine nucleobase metabolic process; is a nucleobase biosynthetic process; is a purine-containing compound biosynthetic process
Child terms with annotated genes: purine nucleobase salvage (2); adenine biosynthetic process (7); hypoxanthine biosynthetic process (1)
